response to prolactin
Rattus norvegicus, Gene Ontology annotations

Any process that results in a change in state or activity of a cell or an organism (in terms of movement, secretion, enzyme production, gene expression, etc.) as a result of a prolactin stimulus. The anterior pituitary hormone prolactin has a number of roles including being essential for lactation.

Identifier: GO:1990637
Parent terms: is a response to peptide hormone
Child terms with annotated genes: cellular response to prolactin (9)
Aspect: biological process
Evidence codes: IEP expression pattern

Genes annotated directly (4):
- Atp7b (ATPase copper transporting beta): involved in, IEP PMID:16741141
- Eef2k (eukaryotic elongation factor-2 kinase): involved in, IEP PMID:8126003
- Gnrh1 (gonadotropin releasing hormone 1): involved in, IEP PMID:7760850
- Hsd17b7 (hydroxysteroid (17-beta) dehydrogenase 7): involved in, IEP PMID:9231770

Further genes annotated to more specific terms (9):
Jun Fos Cdc5l Il6 Akr1c3 Bcl2l1 Src Abcg2 Myc
